Organism: Homo sapiens
Source: Harmonizome dataset GO Biological Process Annotations 2015
Set type: biological process

Genes (41):
- LRRK2 (leucine rich repeat kinase 2)
- POU3F2 (POU class 3 homeobox 2)
- FBXO45 (F-box protein 45)
- AXL (AXL receptor tyrosine kinase)
- PSEN1 (presenilin 1)
- FOXB1 (forkhead box B1)
- ADGRG1 (adhesion G protein-coupled receptor G1)
- SEMA3A (semaphorin 3A)
- RTN4 (reticulon 4)
- TNR (tenascin R)
- NDEL1 (nudE neurodevelopment protein 1 like 1)
- HTR6 (5-hydroxytryptamine receptor 6)
- EFHC1 (EF-hand domain containing 1)
- FGF13 (fibroblast growth factor 13)
- PEX13 (peroxisomal biogenesis factor 13)
- POU3F3 (POU class 3 homeobox 3)
- NRP1 (neuropilin 1)
- RAC1 (Rac family small GTPase 1)
- ARX (aristaless related homeobox)
- FEZF2 (FEZ family zinc finger 2)
- LRP6 (LDL receptor related protein 6)
- OGDH (oxoglutarate dehydrogenase)
- SRF (serum response factor)
- DRD1 (dopamine receptor D1)
- CNTN2 (contactin 2)
- ARL13B (ARF like GTPase 13B)
- TYRO3 (TYRO3 protein tyrosine kinase)
- EMX2 (empty spiracles homeobox 2)
- GLI3 (GLI family zinc finger 3)
- DIXDC1 (DIX domain containing 1)
- DISC1 (DISC1 scaffold protein)
- DRD2 (dopamine receptor D2)
- POFUT3 (protein O-fucosyltransferase 3)
- CXCL12 (C-X-C motif chemokine ligand 12)
- RELN (reelin)
- CX3CR1 (C-X3-C motif chemokine receptor 1)
- EGFR (epidermal growth factor receptor)
- DAB1 (DAB adaptor protein 1)
- MDGA1 (MAM domain containing glycosylphosphatidylinositol anchor 1)
- LHX6 (LIM homeobox 6)
- NKX2-1 (NK2 homeobox 1)

Gene list: forebrain cell migration
The orderly movement of a cell from one site to another at least one of which is located in the forebrain. (Gene Ontology, GO_0021885)
Link: http://amigo.geneontology.org/amigo/term/GO:0021885
